Transcription factor: USF1 (upstream transcription factor 1)
Species: Homo sapiens
Database: ChEA3 tissue library, circulatory
Content: genes co-expressed with the factor in samples of this tissue

Co-expressed genes (300):
CDK9, ZBTB17, GUCD1, VPS51, RACK1, CTBP1, KEAP1, RPUSD4, PPP4C, THAP11, RPS5, NUDT14, ZNF74, WDR13, TRAPPC5, HTRA2, HIP1R, RBM10, PLCB3, ZSCAN16, WSCD1, ZSCAN2, STRIP1, FES, MEX3D,
INKA1, GSDMD, ACVRL1, TIGD5, GID8, ZCCHC3, AIP, EPHB4, NTHL1, ZNF48, UNC45A, RCC2, THEM6, RAB3D, DDB2, TRIM47, GALK1, RBM15B, STK11, TAOK2, EHMT2, PPM1F, EGLN2, LETM1, VPS72,
RABEP2, SLC35E4, SPSB3, MARCHF2, PHF5A, RGS3, PNKP, NAXE, USP22, TMEM183A, ZNF79, SH3TC1, CYTH2, NONO, ABHD16A, SMIM12, GMPPB, CTNNB1, TRIM65, SNRNP40, SLC35E2A, TNIP2, TBCCD1, RPS3, ARVCF,
MAPK12, CCM2L, THSD1, TECPR1, FLII, TOP3B, TAF6L, TUBGCP2, MUS81, RNASEH2C, ANKRD54, SCARF1, TFIP11, FAHD1, STX10, TIE1, CLPB, TRIM68, NAPRT, VPS18, MMRN2, EHD4, TRAF7, ME3, GFOD2,
GALE, SIPA1, UAP1L1, TTI2, RELL1, RPL18, RFXANK, RFX5, HOMER3, FBXL19, SMARCD2, MAP3K11, JAG2, PHB2, MKNK2, NECAP2, PRKAR1B, ARL6IP4, H4C5, AKR1A1, GTF2E1, ZFYVE19, BRF1, YJU2B, PLCG1,
AP4M1, BIN1, PIH1D1, ABHD17A, ELMO3, KIF26A, TAMALIN, TSPAN15, CPNE2, DIPK1B, HYAL2, CASP6, PPP1R16B, DDX23, FAM124B, TXLNA, H2BC8, LYL1, ZNF71, ST3GAL2, DEAF1, WRNIP1, LLGL1, BTBD6, ARL2,
NARF, MTA2, B9D2, EDEM2, FRAT1, FRAT2, ZBED1, RETREG2, ZNF77, ZC3H10, KLHDC3, PGAM5, NPM3, RETREG3, CTNNBIP1, PSMD4, STOML2, LMNA, ZNF792, TEAD2, TAL1, ZNF702P, COG4, SLC45A3, CASTOR2,
EDC4, DHX30, CDH24, DFFA, GRAP, FBXW5, SLC35F2, RPL7A, AC093724.2, LRRC47, MAP4K2, YARS2, RGL2, MAP3K3, TPGS1, TCF25, MRPS27, TARBP2, KDM1A, ROM1, AEN, AKAP8L, UBXN1, EVA1A, DHH,
FCSK, DDAH2, SPRING1, QARS, SCRN2, NOA1, L3MBTL2, ARRB1, E2F4, MED20, MPST, H4C8, PIAS4, RPN1, PACC1, RAB26, CADM4, DUS3L, ZBTB46, FUZ, ICAM2, AMFR, ABI3, MBD3, PARVB,
UROD, PEX10, ZNF740, OGFOD2, EBPL, SSBP4, PEX16, SLAIN1, AGAP3, MAD1L1, USHBP1, H2BC5, ANKRD13B, NINL, GLYCTK, SNN, TPST2, SHROOM2, LRIG3, HOXA5, CRELD2, TDRD10, BBC3, KBTBD4, R3HCC1,
E4F1, TSSC4, RGS12, PKIG, STK25, ZNF205, DCUN1D3, CRIP2, ZMAT5, METTL9, VPS16, ECSCR, MYL6B, H2AC12, DGKZ, ZDHHC24, F11R, ZBTB39, PTDSS1, CD2BP2, RASIP1, H2AC17, MMP11, RPS15A, EEF2,
H2AC4, C20orf204, CRACDL, H2BC17, CORO1B, FRMD5, DEDD, TIMM29, RPS14, TRIM28, STK16, FDXR, TCF3, ETNK2, TIPE1, RPS11, AARS2, CAPN10, TRMT2A, KAT8, C1QTNF5, RPS18, H2BC6, MAZ, POLG
